Organism: Homo sapiens
Source: Enrichr library WikiPathways 2024 Human
Set type: genes taking part in a curated pathway
Resource: https://www.wikipathways.org/

Genes (9):
BCKDK, TPK1, SLC25A19, SLC19A2, SLC19A3, OGDH, BCKDHA, PDHA1, TKT

Gene set: Thiamine Metabolic Pathways WP4297
